microRNA set: cell differentiation involved in metanephros development
Species: Mus musculus
Database: miEAA, miRPathDB GO Biological process mature

microRNAs (1):
- mmu-miR-1949
